Organism: Homo sapiens
Source: Rat Genome Database disease ontology annotations
Evidence codes: EXP inferred from experiment; IAGP association of genotype and phenotype; ISS sequence or structural similarity

Genes annotated directly (1):
- TDP1 (tyrosyl-DNA phosphodiesterase 1): EXP from CTD; IAGP from ClinVar; IAGP from OMIM; 4 more

Disease: spinocerebellar ataxia with axonal neuropathy 1
A nervous system disease characterized by autosomal recessive inheritance of spinocerebellar ataxia and peripheral neuropathy that has material basis in homozygosity for a mutation in the TDP1 gene on chromosome 14q32.11.
Identifier: DOID:0090115
Synonyms: autosomal recessive spinocerebellar ataxia with axonal neuropathy 1; SCAN1; spinocerebellar ataxia type 1 with axonal neuropathy; TDP1-RELATED CONDITION
Parent terms: is a Autosomal Recessive Spinocerebellar Ataxia with Axonal Neuropathy
